# Gas vesicle

Organism: Homo sapiens
Source: Enrichr library Jensen COMPARTMENTS
Set type: proteins located in a subcellular compartment
Resource: http://compartments.jensenlab.org/

Genes (36):
- CD248 (CD248 molecule)
- ISL2 (ISL LIM homeobox 2)
- CXCL11 (C-X-C motif chemokine ligand 11)
- GYPB (glycophorin B (MNS blood group))
- ASZ1 (ankyrin repeat, SAM and basic leucine zipper domain containing 1)
- MYD88 (MYD88 innate immune signal transduction adaptor)
- CA8 (carbonic anhydrase 8 (inactive))
- FDXR (ferredoxin reductase)
- OCM2 (oncomodulin 2)
- VCAN (versican)
- TTR (transthyretin)
- TRIM21 (tripartite motif containing 21)
- SRI (sorcin)
- FXYD1 (FXYD domain containing ion transport regulator 1)
- CSTA (cystatin A)
- B4GALNT2 (beta-1,4-N-acetyl-galactosaminyltransferase 2 (SID blood group))
- RFX1 (regulatory factor X1)
- CD38 (CD38 molecule)
- TBP (TATA-box binding protein)
- EEF2 (eukaryotic translation elongation factor 2)
- NRL (neural retina leucine zipper)
- ZFP28 (ZFP28 zinc finger protein)
- NHERF1 (NHERF family PDZ scaffold protein 1)
- DLL1 (delta like canonical Notch ligand 1)
- LGALS1 (galectin 1)
- RAN (RAN, member RAS oncogene family)
- BABAM2 (BRISC and BRCA1 A complex member 2)
- PAM (peptidylglycine alpha-amidating monooxygenase)
- BPI (bactericidal permeability increasing protein)
- CTTNBP2 (cortactin binding protein 2)
- KIFBP (kinesin family binding protein)
- LRP5 (LDL receptor related protein 5)
- GP6 (glycoprotein VI platelet)
- ST8SIA2 (ST8 alpha-N-acetyl-neuraminide alpha-2,8-sialyltransferase 2)
- MGAT4C (MGAT4 family member C)
- OCM (oncomodulin)
